# NONMMUG044356

Organism: Mus musculus
Source: miEAA, NPInter precursor

microRNAs (13):
- mmu-mir-125a
- mmu-mir-125b-1
- mmu-mir-145a
- mmu-mir-150
- mmu-mir-200b
- mmu-mir-222
- mmu-mir-23a
- mmu-mir-23b
- mmu-mir-27a
- mmu-mir-27b
- mmu-mir-374b
- mmu-mir-421
- mmu-mir-494
